# Spinal Cord Compression

Organism: Homo sapiens
Source: Rat Genome Database disease ontology annotations
Evidence codes: EXP inferred from experiment; IAGP association of genotype and phenotype; IDA direct assay; IEP expression pattern; IMP mutant phenotype; ISO sequence orthology

Acute and chronic conditions characterized by external mechanical compression of the SPINAL CORD due to extramedullary neoplasm; EPIDURAL ABSCESS; SPINAL FRACTURES; bony deformities of the vertebral bodies; and other conditions. Clinical manifestations vary with the anatomic site of the lesion and may include localized pain, weakness, sensory loss, incontinence, and impotence.

Genes annotated directly (27):
- FASLG (Fas ligand): IEP PMID:21490053 | treatment, ISO PMID:21490053
- EPO (erythropoietin): ISO PMID:15792521
- TNFRSF1B (TNF receptor superfamily member 1B): IMP PMID:21224756; ISO PMID:21224756
- MT2A (metallothionein 2A): ISO PMID:15592854
- CD163 (CD163 molecule): disease progression, ISO PMID:23775900
- SPG7 (SPG7 matrix AAA peptidase subunit, paraplegin): IAGP from ClinVar PMID:16534102
- NOS3 (nitric oxide synthase 3): treatment, ISO PMID:29323048
- HMGCS1 (3-hydroxy-3-methylglutaryl-CoA synthase 1): ISO PMID:20399821
- PLAT (plasminogen activator, tissue type): EXP from CTD PMID:12227717
- MIR17 (microRNA 17): treatment, ISO PMID:31115018
- ADAMTS13 (ADAM metallopeptidase with thrombospondin type 1 motif 13): ISO PMID:22425718
- FIS1 (fission, mitochondrial 1): treatment, ISO PMID:25595990
- FGF2 (fibroblast growth factor 2): ISO PMID:17244329
- CHST14 (carbohydrate sulfotransferase 14): exacerbates, ISO PMID:26586562
- FGFR2 (fibroblast growth factor receptor 2): ISO PMID:28981091
- ELANE (elastase, neutrophil expressed): treatment, ISO PMID:9675307
- L1CAM (L1 cell adhesion molecule): ISO PMID:21671795
- HSPA4 (heat shock protein family A (Hsp70) member 4): ISO PMID:21787762
- AMIGO3 (adhesion molecule with Ig like domain 3): ISO PMID:23613963
- FAS (Fas cell surface death receptor): IEP PMID:21490053; ISO PMID:16202410 | treatment, IDA PMID:16689665
- IL6 (interleukin 6): ISO PMID:30327453
- EPOR (erythropoietin receptor): ISO PMID:15792521
- EGR1 (early growth response 1): ISO PMID:20675054
- TNFRSF1A (TNF receptor superfamily member 1A): ISO PMID:21224756
- CCL2 (C-C motif chemokine ligand 2): EXP from CTD PMID:15135227; ISO PMID:15855648
- ITGAM (integrin subunit alpha M): treatment, ISO PMID:19457130
- TNF (tumor necrosis factor): EXP from CTD PMID:15135227

Identifier: DOID:9001553
Synonyms: compressive myelopathy; Conus Medullaris Syndrome; Conus Medullaris Syndromes; Extramedullary Spinal Cord Compression; spinal cord compressions
Parent terms: is a Spinal Cord Injuries
